Organism: Mus musculus (genes given as human orthologs)
Source: Harmonizome dataset MPO Gene-Phenotype Associations
Set type: phenotype
Association: gene-phenotype associations from phenotyping studies of knockout mice
Measurement: association by various assays depending on phenotype

Genes (9):
FOXP3, GNAI2, HEXB, IL27RA, IL4R, IRF1, MTA2, NLRP3, PPIA

Gene set: increased circulating interleukin-4 level
increase in the amount in the blood of a soluble factor produced by activated T-cells that induces the expression of MHC class II genes and FC receptors on B-cells and causes their proliferation and differentiation; it also acts on T-cells, mast cells and several other hematopoietic lineage cells (Mammalian Phenotype Ontology, MP_0008602)
Link: http://www.informatics.jax.org/searches/Phat.cgi?id=MP:0008602
